Organism: Homo sapiens
Source: miEAA, miRTarBase mature

microRNAs (12):
hsa-miR-3919 hsa-miR-16-5p hsa-miR-655-5p hsa-miR-6856-5p hsa-miR-6758-5p hsa-miR-3127-5p hsa-miR-4665-3p hsa-miR-4756-3p hsa-miR-3918 hsa-miR-4650-5p hsa-miR-5000-5p hsa-miR-1908-3p

microRNA set: COMT
